Gene set: PMC4278268-oncoscience-01-0709.nxml--Down-regulated miRNA
Species: Homo sapiens
Database: Enrichr library Rummagene signatures
Study: PMC4278268
Set type: gene sets mined from supplementary tables of open-access papers
Resource: https://rummagene.com/

Labelled down (21):
POLA1 PLCG1 CX3CL1 LMTK3 DLG4 FGFR3 TUB NMT2 SLC7A6 RPS6KA3 MICOS10-NBL1 RASSF2 MPZL1 DNAL1 CDIP1 G3BP2 SYNJ1 HIGD1A CYP26B1 NBL1 HSPD1
